# MP:0002724 enhanced wound healing

Organism: Mus musculus
Source: Enrichr library MGI Mammalian Phenotype 2017
Set type: genes associated with a phenotype

Genes (20):
- Adam9 (ADAM metallopeptidase domain 9)
- Gjb3 (gap junction protein, beta 3)
- Cnn2 (calponin 2)
- Dact2 (dishevelled-binding antagonist of beta-catenin 2)
- Parp1 (poly (ADP-ribose) polymerase family, member 1)
- Dlc1 (deleted in liver cancer 1)
- Tgfbr1 (transforming growth factor, beta receptor I)
- Il1r1 (interleukin 1 receptor, type I)
- Nos2 (nitric oxide synthase 2, inducible)
- Wfdc1 (WAP four-disulfide core domain 1)
- Jdp2 (Jun dimerization protein 2)
- Itgb3 (integrin beta 3)
- Thbs2 (thrombospondin 2)
- Eppk1 (epiplakin 1)
- Prkar1a (protein kinase, cAMP dependent regulatory, type I, alpha)
- Coro7 (coronin 7)
- Serpine1 (serine (or cysteine) peptidase inhibitor, clade E, member 1)
- Il10 (interleukin 10)
- Smad3 (SMAD family member 3)
- Flii (flightless I actin binding protein)
